Gene list: IL1VL(WBbt:0004549)
Species: Caenorhabditis elegans
Database: WormEnrichr library Anatomic Associations WormBase 2018
Set type: genes associated with an anatomical structure

Genes (14):
aqp-5, aqp-6, daf-9, eat-4, egl-4, egl-43, inx-12, lgc-55, mapk-15, pnc-1, ref-2, srab-12, trpa-1, unc-7
